Organism: Rattus norvegicus
Source: Rat Genome Database, Mammalian Phenotype annotations

Genes whose perturbation gives this phenotype (1):
- Galt: PMID:31845342

Phenotype: decreased liver galactose-1-phosphate uridylyltransferase activity
reduction in the ability to catalyze the reaction: alpha-D-galactose 1-phosphate + UTP = diphosphate + UDP-D-galactose
Identifier: MP:0014977
Synonyms: decreased liver Gal-1-P uridylyltransferase activity; decreased liver galactose 1-phosphate uridyltransferase activity; decreased liver GALT activity; decreased liver UDPgalactose pyrophosphorylase activity; decreased liver uridine diphosphate galactose pyrophosphorylase activity; decreased liver uridine diphosphogalactose pyrophosphorylase activity
Parent terms: is a decreased liver enzyme/coenzyme activity; is a abnormal liver galactose-1-phosphate uridylyltransferase activity
